Set: Meningococcemia
Species: Homo sapiens
Database: Enrichr library DisGeNET
Set type: genes associated with a disease
Resource: https://www.disgenet.org

Genes (17):
ADAMTS13, C5, CD200, CPB2, FCGR2A, IL10, IL6, MAPK14, MBL2, MBL3P, PC, PRH1, PRH2, SERPINE1, THBD, TLR9, TNF
